Organism: Rattus norvegicus
Source: Alliance of Genome Resources disease annotations
Evidence codes: IEA electronic annotation; IEP expression pattern

Associated genes (11):
- G6pd (glucose-6-phosphate dehydrogenase): marker, IEP PMID:24488205
- Hnf1a (HNF1 homeobox A): implicated via orthology, IEA based on Hnf1a (Mmu)
- Qdpr (quinoid dihydropteridine reductase): implicated via orthology, IEA based on QDPR (Hsa)
- Nefh (neurofilament heavy chain): marker, IEP PMID:7507064
- Dnajc12 (DnaJ heat shock protein family (Hsp40) member C12): implicated via orthology, IEA based on DNAJC12 (Hsa)
- Pah (phenylalanine hydroxylase): implicated via orthology, IEA based on Hn (Dme), PAH (Hsa), Pah (Mmu), pah-1 (Cel)
- Duox1 (dual oxidase 1): implicated via orthology, IEA based on bli-3 (Cel)
- Cat (catalase): marker, IEP PMID:23232760
- Pts (6-pyruvoyl-tetrahydropterin synthase): implicated via orthology, IEA based on PTS (Hsa)
- Duox2 (dual oxidase 2): implicated via orthology, IEA based on bli-3 (Cel)
- Psph (phosphoserine phosphatase): marker, IEP PMID:7201630

Further genes annotated to more specific terms (2):
Gch1 Pcbd1

Disease: phenylketonuria
An amino acid metabolic disorder that is characterized by a mutation in the gene for the hepatic enzyme phenylalanine hydroxylase (PAH), rendering it nonfunctional.
Identifier: DOID:9281
Synonyms: atypical phenylketonuria; atypical PKU; BH4 deficiency; classical phenylketonuria; Folling's disease; Folling Disease
Parent terms: is a Metabolic Brain Diseases, Inborn; is a amino acid metabolic disorder
Child terms with annotated genes: BH4-deficient hyperphenylalaninemia C (1); BH4-deficient hyperphenylalaninemia D (1); BH4-deficient hyperphenylalaninemia A (1); BH4-deficient hyperphenylalaninemia B (1)
